Neuronal Apoptosis-Related Diseases
Homo sapiens, miEAA, HMDD precursor

microRNAs (5):
- hsa-mir-27a
- hsa-mir-27b
- hsa-mir-23b
- hsa-mir-23a
- hsa-mir-155
